Organism: Schizosaccharomyces pombe
Source: PomBase single-locus phenotype annotations

Genes whose perturbation gives this phenotype (1):
- cwh43 (glycosylceramide biosynthesis protein): cwh43-G753R (amino_acid_mutation, Not assayed or wild type, Other) PMID:30072439

Phenotype: decreased cellular L-glutamate methyl ester level
A cell phenotype observed in the vegetative growth phase of the life cycle in which the amount of L-glutamate methyl ester measured in the cell is lower than normal.
Identifier: FYPO:0006973
Synonyms: decreased cellular glutamate methyl ester level during vegetative growth; decreased cellular L-glutamate methyl ester level during vegetative growth; reduced cellular L-glutamate methyl ester level
Parent terms: is a decreased level of substance in cell during vegetative growth
